Organism: Danio rerio
Source: ZFIN single-gene phenotypes, by affected structure or process
Aspect: zebrafish anatomy

Genes whose perturbation gives this phenotype (1):
- supt6h (SPT6 homolog, histone chaperone and transcription elongation factor): (aplastic) supt6h<sbu2/sbu2> ZDB-PUB-070629-6

Phenotype: somite 24
Undifferentiated mesodermal component of early tail segment 24 or metamere, derived from paraxial mesoderm; forms the myotome, sclerotome and perhaps dermatome.
Identifier: ZFA:0000855
Parent terms: is a somite
